HUH6_LIVER
Homo sapiens, Harmonizome dataset CCLE Cell Line Proteomics

Hepatoblastoma cell line (Cancer Cell Line Encyclopedia)

Link: https://depmap.org/portal/cell_line/HUH6_LIVER
Set type: cell line
Association: gene-cell line associations by differential expression of genes across cell lines
Measurement: protein expression by mass spectrometry

Genes (319):
NAXD, SPG11, NSD1, MEX3A, FHL1, BUB1, TNPO2, DDAH2, WDR24, SPOCK1, SERPINB3, ZKSCAN8, APOBEC3F, NRIP1, DYNC1LI2, CLUH, TBC1D22B, CKMT1A, TRAPPC2L, TSEN15, LGALS9C, CHTF8, FBN2, FUNDC2, CDYL,
PSMB8, CHMP2A, NECTIN2, CARD8, LPCAT3, FOXC1, MREG, RINT1, ASPSCR1, STAT6, AFAP1, SPRR3, TMEM134, DRAP1, GET4, RWDD4, RAB32, MX2, EWSR1, SEL1L3, NUP98, UBE2E1, B2M, CLN5, CHMP7,
ZMIZ1, WDR4, PKM, BCL11A, EXOSC4, HMGCL, PIK3R2, POLR1D, FHIP1B, ALDH1L1, PEA15, RNF7, NTMT1, ECHDC3, NSRP1, ESF1, INTS14, STK32C, HDDC3, SMARCA1, BANP, BAG6, KIAA0513, LUZP1, CKS1B,
DYNC1H1, ORC2, LAMTOR1, ATG2A, SAMHD1, THOC1, ERO1A, SASS6, TOP2B, PLEKHG2, PRPF18, SP100, SOD2, VPS37B, PUSL1, SIRT7, CRABP1, SCN11A, BRCA2, HMGN1, C2CD3, RABEP2, MAP1A, PRMT7, FILIP1,
MMS22L, C1orf21, ISG20L2, MTA1, BORCS7, ATG3, TOM1, NBL1, LDAF1, UCHL5, PABPC4, PARP14, PRRC2A, SBNO1, SUV39H1, OPA1, CCDC134, PLEKHF1, NUCB1, PKN1, VTA1, RAB6B, DUSP3, SNAP25, PPP2R5D,
MBOAT1, HAUS7, CPTP, HSD17B4, CHTOP, FAS, SYK, CCDC61, RPS6KA5, PLG, ANKZF1, HES1, DBT, SETD2, RASSF7, CASP8, ATP5F1C, PAPOLG, EML2, PPIA, NR2F6, IFT38, MGLL, LDHA, DDX11,
SNX14, SLC4A2, FBXO45, DHX8, DNAAF5, PPME1, IMMP1L, SUB1, AKT2, DPP7, UMPS, HUWE1, BIN1, PPP1R2, RPL37, SRSF4, SASH3, BCAR3, PAK1, GSK3A, CYB5R4, SIGIRR, WDFY3, CEP128, MBNL2,
SEPSECS, DHFR2, SRSF6, ABHD5, SMU1, RICTOR, EIF4A2, RMC1, ARHGAP45, NFIA, ARCN1, UBAP1, ABCC2, ARHGAP17, DARS1, LCP1, TRA2B, NEIL2, PADI2, RAD21, MSRA, GRPEL1, PPP1R10, NDUFAF6, PTPN2,
DECR1, TNIP1, MAP7D3, ZC3H11A, KATNA1, METTL13, MCM10, SACS, ADNP2, FRA10AC1, AGPAT4, CHLSN, NCOA5, NT5DC3, REXO2, WDR35, MICAL2, VMA12, NUDT19, RGS19, SIK3, GNAO1, WDR91, NGRN, SRP19,
SAMD9, PPM1G, TBL1XR1, RASAL1, NIFK, EMC3, WEE1, TTC3, HAGHL, NDUFV3, SLC25A16, FLII, NEDD1, CIC, TRIM21, TCEA2, WDR46, RPL32, SLC26A6, GMPPB, RPS9, ARID2, CC2D1A, DEPTOR, ARMH3,
DFFA, FKBP4, CIAO3, RPL27A, ECSIT, UBTD1, PPP3CB, SARS1, GALNT14, DHRS7B, NUDCD3, CHKA, SMPD1, SIK2, DPYSL2, HMGXB4, DICER1, TEAD2, SIRAL2, BLTP3A, CSPP1, SRP9, PLA2G12A, PDE3B, FARS2,
ALDH4A1, RBMXL2, ABHD17A, EEF1E1, SCAMP3, MTMR6, ASCC1, DSE, METTL16, GPBP1L1, ACAD9, RBM5, PHRF1, DDX20, SNX2, GSTM2, MAPKAPK3, CDC37L1, EIF2B1, XPO6, GABARAPL2, CFAP418, DSTYK, PCNA, KPNA4,
ATP5MF-PTCD1, UBE2F, CSTF1, DMAC1, PELI2, SEC11C, RPS10P5, RRP36, RND3, PWWP2B, FTH1, BLTP3B, NDC1, FAM174A, NCBP3, VPS53, DDX21, DSCC1, MRPL53
